hypotonic response
Rattus norvegicus, Gene Ontology annotations

Any process that results in a change in state or activity of a cell or an organism (in terms of movement, secretion, enzyme production, gene expression, etc.) as a result of detection of, or exposure to, a hypotonic environment, i.e. an environment with a lower concentration of solutes than the organism or cell.

Identifier: GO:0006971
Synonyms: hypo-osmotic response
Parent terms: is a response to osmotic stress
Child terms with annotated genes: hypotonic salinity response (4); cellular hypotonic response (9)
Aspect: biological process
Evidence codes: IDA direct assay; IEA electronic annotation; IMP mutant phenotype; ISO sequence orthology; ISS sequence or structural similarity

Genes annotated directly (3):
- Itga2 (integrin subunit alpha 2): involved in, IMP PMID:18234883
- Slc12a5 (solute carrier family 12 member 5): involved in, ISS; IEA; ISO
- Trpv4 (transient receptor potential cation channel, subfamily V, member 4): involved in, IDA PMID:11081638

Further genes annotated to more specific terms (8):
Slc4a11, Slc12a6, Clcn2, Aqp5, Mylk, Pck1, Fbp1, Tspo
